Compound: OLIVETOL
Species: Homo sapiens
Database: DSigDB
Evidence: PubChem bioassay activity

Targets (7):
- AHR (aryl hydrocarbon receptor): AhR Potency (uM) 17.2289 uM; Potency 61.3793 uM; AhR Potency (uM) 61.3793 uM
- AR (androgen receptor): Ratio Potency (uM) 34.8309 uM; Ratio Potency (uM) 46.2327 uM; Potency 48.9722 uM
- CYP3A4 (cytochrome P450 family 3 subfamily A member 4): Potency 12.5893 uM
- ESR1 (estrogen receptor 1): Potency 24.6584 uM; Ratio Potency (uM) 59.6071 uM
- NFE2L2 (NFE2 like bZIP transcription factor 2): Potency 42.1632 uM; Potency 48.5577 uM; Potency 48.7553 uM; Ratio Potency (uM) 54.7044 uM
- NR3C1 (nuclear receptor subfamily 3 group C member 1): Potency 43.6465 uM; Potency 49.2 uM
- PPARG (peroxisome proliferator activated receptor gamma): Potency 24.6584 uM
